RNF2 27304074 Chip-Seq NSC Mouse
Mus musculus, Enrichr library ChEA 2022

Study: PMID:27304074
Set type: target genes near binding peaks of a transcription factor in ChIP experiments
Resource: https://maayanlab.cloud/chea3/

Genes (782):
Nkx6-2 Slc30a3 Maz Dsc3 Sycp2 Samd9l Dsel Cntn4 Pde12 Hoxd1 Prss16 B4galnt1 Lingo1 Bsx Gemin8 Npas3 Ccdc73 Osr1 Ttc34 Prdm8 Lifr Auts2 Naf1 Trim44 Ccdc3
Foxb2 Cadm2 Hoxb3 Ankfn1 Tlx2 Fundc1 Lrfn5 Fgf18 Mdga1 Ctse Prrt4 Tgif1 Commd3 Rgl3 Alx4 Stc2 Fam169a Dhrs3 Rictor Gpc5 Zcchc2 Trpc7 Hoxc10 Csmd1 Rspo2
Pramex1 Thsd7a Magel2 Wnt16 Hoxa7 Pan3 Wnt1 Hace1 Frrs1 Cnrip1 Pou4f1 Kpna1 Zfhx4 Kif5c Insig2 Camk1d Socs2 Sertad4 Tlx1 Crlf1 Vash2 Tug1 Sh3bgrl2 Mos Cdkl2
Myb Cadm1 Ebf3 Snurf Pax5 Akap9 Lox Ercc6 Snx20 Pde10a Barx1 Tal1 Pde3a Cacng5 Sim1 Pom121l2 Nup210 Popdc3 Hfm1 Foxa1 Pmm1 Fam184b Rhbdl3 Mafa Fzd8
Tlx3 Tex14 Cdh10 Fshr Oprm1 Rbm34 Hdhd2 Hoxc12 Supv3l1 Pcdh10 Phf6 Rbm41 Chadl Msx1 Lcmt2 Krtap8-1 Aadat Rnf217 Hoxb4 Pcgf2 Anxa1 Rbpj Frmd3 Hck Ikzf3
Lhx4 Cops7a Foxd1 Cpxcr1 Bcl2l11 Spop Ccr9 Neu3 Rybp Armc8 Zscan5b Dennd4c Serpind1 Anxa2 Slc7a13 Hlcs Olfm3 Snph Dazl Zic4 Dnaja4 Slitrk5 Pax3 Dock11 Ina
Cmc1 Pcdh11x Lin28b Rnf220 Pcdh17 Nudt10 Dbx1 Lsm14b Ipo11 Eomes Lyplal1 En2 Zcwpw1 Ebf2 Hoxd9 Eaf2 Tle4 Arb2a Rab23 Sfmbt1 Gnaz Ostn Dad1 Sp5 Rap2b
Efhc2 Bnc1 Lhx2 Begain Gjc1 Ywhaq Rps12 Atp11b Tsn Msx2 Fam20a Gpm6a Ocln Evx2 Phldb1 Foxc2 Calm1 Slc9a2 Limd1 Kirrel3 Tanc2 Klf4 Slitrk1 Rasgrf1 Dgat2l6
Slc2a3 Mtap Hoxb9 Cadps Snx16 Sema4d Slc16a7 Col2a1 Pax1 Ybx2 Nkx2-4 Dynlrb2 Foxd4 Casz1 Atf2 Ppm1a Tbc1d30 Lonrf2 Sox1 Acsl4 Pkhd1l1 Phox2b Farsb Eno4 Tmem33
Ier5l Dlg2 Irx5 Mkrn3 Gbp5 Dscaml1 Gpc6 Bbox1 Nrn1 Grm8 Bmi1 Cryl1 Cabp1 Rap1gds1 Ism1 Foxq1 Ppp1r3e Klhl34 Kbtbd11 Spry2 Rab8a Hpca Nmnat3 Zdhhc14 Kank3
Xrra1 Ankrd46 Onecut1 Prmt6 Nptx1 Klf9 Sorl1 Tusc1 Rab11fip2 Nkain3 Hoxc9 Lrrc27 Tmem163 Ncs1 Hoxc4 Slitrk4 Ercc6l Pdzrn3 Slc39a11 Asb9 Stag3 Sox3 Gprc5c Rassf4 Psd2
Igfbp2 Tbca Espn Tcf15 Nell2 Slitrk2 Apoo Hoxc13 Cbx4 Myc Cdh9 Igf2bp1 Anp32b Hpse2 Hoxb5 Ifne Itm2b Fgf12 Bcr Gata2 Sycp1 Hoxc6 Jag1 Wnt2b Mn1
Mmaa Gsx2 Sorcs1 Mcat Sp9 Insm1 Kcnj4 Cdkn2d Rcbtb1 Lhx5 Rb1cc1 Gps1 Rbm28 Ppm1h Fam47c Wt1 Nnt Hccs Ccdc85c Hoxb6 Ptprd Fgf9 Tdrkh Ccdc121 Cgrrf1
Bmpr1a Wdr19 Gpr150 Xtbd1 Klhl22 Cbx8 Pcdhac2 Dcaf12l1 Gata4 Alx1 Adamts7 Ankrd44 Phospho1 Sh3yl1 Zic1 Rbm17 Vstm2l Prok2 Actrt1 Klrg2 Brwd3 Serinc1 Ferd3l Gpc3 Slc7a1
Impg1 Axin2 Nmnat2 Prox1 Gngt1 Bhlhe22 Pou3f3 Scml2 Pltp Fahd1 Vgll2 Slc35b3 Spink13 Arid3b Serpini1 Barhl1 Midn Zbtb10 Rnpc3 Pecam1 Ehd1 Stam2 Mctp1 Ets1 Tspan5
Rbm26 Sox17 Edn2 Immp2l Tmem126b Irx2 Klhl17 Magi2 Il3ra Tmem185b Exoc2 Fezf2 Pax2 Ninl Phlda3 Utrn Glra2 Trim52 Dll4 Chl1 Chrm3 Mecom Lrrn3 Thrb Ppp1r13b
Adamts8 Sfmbt2 Prdm13 Tnrc18 Bcl11a Stxbp5l Cyp26b1 Snrpb2 Lcp1 Plag1 Pik3ip1 Zic3 Dpysl5 Robo3 Galc Nrp2 Fscn1 Satl1 Slc17a6 Pcgf6 Ankrd33 G2e3 Shb Shox2 Synm
Dnm3 Phyhipl Mtx2 Prdm6 Nfil3 Tbx3 Spock1 Ighmbp2 Kcnh5 Il16 Isl2 Gfod1 Esrp1 Tfpi2 Foxa2 Cpeb2 Tnfrsf13c Fbxl14 Enkur Sim2 Barx2 Arx Otp Shisa3 Gsc
Ube2e1 Neurog1 Foxb1 Plscr1 Nrg1 Col8a1 Fstl5 Pom121 Foxd3 Dmrt1 Hipk3 Usp36 Ube2l6 Six2 Map3k15 Slc8a3 Smad7 Greb1l Opa1 Cxcr4 Vopp1 Rplp1 Pabpc5 Troap Fscb
Cnpy1 Tc2n Arl4c Cdkn2a Dhx37 Lrrc4 Myo5b Ntm Lef1 Vax1 Mrfap1 Fam167a Epha7 Hibadh Tmem174 Fbxw4 Ptma Wdr41 Cxxc5 Cdk8 Ube2t Six3 Irak1bp1 Atf3 Sox14
Pcdh9 Cd180 Rsl1d1 Hs6st3 Ccnj Gfral Arid2 Wwox Otx2 Smc1b Foxc1 Hs6st1 Emx1 Hdac2 Sftpd Zcchc9 Slc40a1 Dlx6 Gpr101 Zfp42 Six1 Lonrf3 Iqch Mga Tmem114
Hs3st5 Zmym2 Isl1 Slc38a2 Ralyl Rad50 Ptpn20 Usp33 Foxf2 Grik2 Lbx1 Hoxb8 Bex4 Efna1 Dlx5 Polq Atoh8 Trib2 Hsd17b12 Pglyrp4 Rgs8 Ldoc1 Sox11 Tceal1 Maf
Txlna Shroom4 Svil Tbx4 Iqcf6 Nkx2-5 Hoxc8 Ldhal6b Efnb2 Aldh1a2 Mnx1 Atp8b1 Dtx4 Eya4 Mat2b Klhl21 Alcam Armc1 Gtf2ird2 Pik3c3 Brd2 Tph2 Nr2e1 Hs3st3b1 Mgat4c
Hand2 Foxp2 Cnga2 Ndn Zic2 Nr4a1 Spata18 Fhl1 Evx1 Rbpms2 Edil3 Hoxb13 Eif3m Nr5a1 Spata16 Slc7a8 Tex11 Tchh Trpc6 Bcor Tsr2 Sp6 Dlc1 Dmrt3 Aip
Stk31 Abt1 Plcxd1 Atp10b Tmem47 Pitx1 Bnc2 Rgs18 Gnal Ak2 Pag1 Satb1 Tmeff2 Foxi3 Pros1 Zfp36l2 Apbb1ip Ccnd2 Bnip2 Lmx1b Lhx9 Tmc5 Plod2 Map3k5 Ckb
Zwint Tbx18 Hlf Elac2 Cst7 Rps6ka6 Hsf2 Pam Tsc22d1 Igfbp4 Zbbx Adamts1 Nkx2-1 Lrrtm1 Neto2 Kctd15 Aasdhppt Sphk1 Gsto1 Tecrl Pax7 Hook1 Plcl1 Slc35f4 Vwc2
Ikzf4 Ttll7 Ptprs Atp1b4 Cd36 Zbtb7c Hoxa13 Apaf1 Zdbf2 Gpr88 Pdx1 Gdf6 Tbx15 Rimklb Zfpm2 Neurog2 Txndc11 Il31ra Tcp11l1 Snx11 Klf10 Prdm2 Kcnq5 Mdfic Hmx2
Gosr2 Ascl4 Ccna1 Mars2 Col19a1 Bend3 Odam Gpr37 Eif3f Npr1 Gas1 Exosc10 Edn1 Tspan7 Crtap Gata3 Celsr2 B4galnt2 Slc6a17 Dsp Foxd2 Sv2c Inhbb Igf2bp3 Gpr174
Ahr Nr2f2 Parp8 Calca Lrrc4c Steap1 Gas2l1 Neto1 Raver2 Cyp2r1 Gpr50 Aptx Slc26a4 Has2 Cited2 Barhl2 Ptprg Hoxb2 Fbxo8 Tcf21 Klf14 Vsig1 Rbp2 Chst7 Gprasp2
F9 Stxbp6 Six6 Filip1l Dusp2 Fezf1 Otx1 Nkx6-1 Gpbp1 Nup62cl Nkx3-2 Pde1c Igf1r Smc2 Rhob Gtsf1 Got1 Yme1l1 Zmym1 Abr Kif26b Prps2 Uncx Cga Atoh1
Hmx3 Acot2 Frmd4b Nkx2-3 Trim2 Sp8 Rbm20 Ppfia3 Pitx2 Plac8l1 Onecut2 Ptpru Nat8l Sema3a Gata6 Pard6b Arhgap20 Gfi1 Runx1t1 Hexb Pigyl Pde4b St18 Dmrta1 Sgcz
Alx3 Dmbx1 Hnf1b Cdk6 Smarca1 Ripk4 Arhgap36
